Gene list: PMC4521181-oncsis201520x8.pdf-159-CDKL3 CDKL3
Species: Homo sapiens
Database: Enrichr library Rummagene kinases
Study: PMC4521181
Set type: gene sets mined from supplementary tables of open-access papers
Resource: https://rummagene.com/

Genes (79):
AANAT, ABCC3, ARHGAP5, BHLHE40, CCDC68, CCNJL, CD80, CDC42EP5, CHAMP1, CHST2, COMTD1, COPS2, CPSF3, CTNNBIP1, CYP27A1, DDR2, DDRGK1, DGKE, EBNA1BP2, FAM186A, FAM193B, FN3K, FYB1, GAB3, GCDH,
GLRA1, GNA14, GRAMD2A, GSTT1, HMGB4, HPGDS, HSD17B2, ICOS, IMP4, IQCB1, KLRG1, LGALS4, MICALL2, MMRN2, MOV10L1, MRPL3, NCAN, NDST3, NHSL1, NR2F6, NRXN3, NSG2, ODC1, PFDN2, PLA2G2F,
PLS3, POLR3D, PRAM1, RANBP17, RSL24D1, SARS2, SERPINB6, SERPINB8, SLC4A3, SSX1, SSX2, SSX2B, SSX3, SSX4, SSX4B, SSX5, SSX6P, SSX7, SSX8P, SSX9P, TBC1D23, TMEM263, TNNI3, TRAIP, TRIM21,
TRIM24, WDR31, ZBBX, ZDHHC17
